GO0060535 trachea cartilage morphogenesis
Homo sapiens, miEAA, miRWalk GO mature

microRNAs (17):
hsa-miR-92a-3p, hsa-miR-374b-5p, hsa-miR-183-5p, hsa-miR-335-5p, hsa-miR-340-5p, hsa-miR-19a-3p, hsa-miR-130a-3p, hsa-miR-26a-5p, hsa-miR-940, hsa-miR-19b-3p, hsa-miR-7-5p, hsa-miR-196a-5p, hsa-miR-484, hsa-miR-130b-3p, hsa-miR-15a-3p, hsa-miR-221-3p, hsa-miR-628-3p
